BIFEPRUNOX
Homo sapiens, DGIdb

Targets (6):
- DRD2 (dopamine receptor D2): agonist; ChEMBL, TdgClinicalTrial
- DRD3 (dopamine receptor D3): TdgClinicalTrial
- HTR1A (5-hydroxytryptamine receptor 1A): agonist; ChEMBL, TdgClinicalTrial
- HTR2A (5-hydroxytryptamine receptor 2A): TdgClinicalTrial
- HTR2C (5-hydroxytryptamine receptor 2C): TdgClinicalTrial
- HTR7 (5-hydroxytryptamine receptor 7): TdgClinicalTrial
